Organism: Mus musculus
Source: Gene Ontology annotations
Aspect: molecular function
Evidence codes: IBA biological aspect of ancestor; IDA direct assay; IEA electronic annotation; IMP mutant phenotype; ISO sequence orthology; ISS sequence or structural similarity

Genes annotated directly (18):
- Usp46 (ubiquitin specific peptidase 46): enables, IDA PMID:26811477; IEA; ISO PMID:26811477
- Uchl3 (ubiquitin carboxyl-terminal esterase L3 (ubiquitin thiolesterase)): enables, IDA PMID:26609154; IEA
- Otud5 (OTU domain containing 5): enables, IEA; ISO; ISO PMID:22245969
- Uchl4 (ubiquitin carboxyl-terminal esterase L4): enables, IEA
- Desi2 (desumoylating isopeptidase 2): enables, IBA
- Usp12 (ubiquitin specific peptidase 12): enables, IDA PMID:26811477; IEA; ISO PMID:26811477
- Usp9x (ubiquitin specific peptidase 9, X chromosome): enables, IDA (has input Marchf7) PMID:18410486; ISO
- Josd2 (Josephin domain containing 2): enables, IDA PMID:23625928; IEA
- Usp7 (ubiquitin specific peptidase 7): enables, ISS; ISO
- Zranb1 (zinc finger, RAN-binding domain containing 1): enables, IEA; ISO
- Stambp (STAM binding protein): enables, ISO; IEA
- Usp25 (ubiquitin specific peptidase 25): enables, ISS; IEA; ISO
- Eif3f (eukaryotic translation initiation factor 3, subunit F): enables, IEA
- Usp14 (ubiquitin specific peptidase 14): enables, IEA; ISO
- Otub1 (OTU domain, ubiquitin aldehyde binding 1): enables, ISO PMID:26811477
- Usp15 (ubiquitin specific peptidase 15): enables, IMP (part of protein deubiquitination; occurs in bone marrow cell; has input Keap1; has input Mdm2) PMID:32101751; IEA; ISO
- Josd1 (Josephin domain containing 1): enables, IDA PMID:23625928
- Usp44 (ubiquitin specific peptidase 44): enables, IEA; ISO

Genes annotated directly: enables, ISO (5):
- Usp26 (ubiquitin specific peptidase 26)
- Usp28 (ubiquitin specific peptidase 28)
- Usp47 (ubiquitin specific peptidase 47)
- Usp48 (ubiquitin specific peptidase 48)
- Usp5 (ubiquitin specific peptidase 5 (isopeptidase T))

Shown not to apply (1):
Usp53

Further genes annotated to more specific terms (76):
- Atxn3 (ataxin 3)
- Bap1 (Brca1 associated protein 1)
- Brcc3 (BRCA1/BRCA2-containing complex, subunit 3)
- Brcc3dc (BRCA1/BRCA2-containing complex, subunit 3, domain containing)
- Cep63 (centrosomal protein 63)
- Cops5 (COP9 signalosome subunit 5)
- Cyld
- Eif3h (eukaryotic translation initiation factor 3, subunit H)
- Mindy1
- Mindy2
- Mindy3
- Mindy4
- Mpnd (MPN domain containing)
- Mysm1 (myb-like, SWIRM and MPN domains 1)
- Otub2 (OTU domain, ubiquitin aldehyde binding 2)
- Otud1 (OTU domain containing 1)
- Otud3 (OTU domain containing 3)
- Otud4 (OTU domain containing 4)
- Otud6a (OTU domain containing 6A)
- Otud6b (OTU domain containing 6B)
- Otud7a (OTU domain containing 7A)
- Otud7b (OTU domain containing 7B)
- Otulin
- Psmd14 (proteasome (prosome, macropain) 26S subunit, non-ATPase, 14)
- Senp3 (SUMO/sentrin specific peptidase 3)
- Stambpl1 (STAM binding protein like 1)
- Tank (TRAF family member-associated Nf-kappa B activator)
- Tnfaip3 (tumor necrosis factor, alpha-induced protein 3)
- Uchl1 (ubiquitin carboxy-terminal hydrolase L1)
- Uchl5 (ubiquitin carboxyl-terminal esterase L5)
- Usp1 (ubiquitin specific peptidase 1)
- Usp10 (ubiquitin specific peptidase 10)
- Usp11 (ubiquitin specific peptidase 11)
- Usp13 (ubiquitin specific peptidase 13 (isopeptidase T-3))
- Usp16 (ubiquitin specific peptidase 16)
- Usp17la (ubiquitin specific peptidase 17-like A)
- Usp17lb (ubiquitin specific peptidase 17-like B)
- Usp17lc (ubiquitin specific peptidase 17-like C)
- Usp17ld (ubiquitin specific peptidase 17-like D)
- Usp17le (ubiquitin specific peptidase 17-like E)
- Usp18 (ubiquitin specific peptidase 18)
- Usp19 (ubiquitin specific peptidase 19)
- Usp2 (ubiquitin specific peptidase 2)
- Usp20 (ubiquitin specific peptidase 20)
- Usp21 (ubiquitin specific peptidase 21)
- Usp22 (ubiquitin specific peptidase 22)
- Usp24 (ubiquitin specific peptidase 24)
- Usp27x (ubiquitin specific peptidase 27, X chromosome)
- Usp29 (ubiquitin specific peptidase 29)
- Usp3 (ubiquitin specific peptidase 3)
- Usp30 (ubiquitin specific peptidase 30)
- Usp31 (ubiquitin specific peptidase 31)
- Usp32 (ubiquitin specific peptidase 32)
- Usp33 (ubiquitin specific peptidase 33)
- Usp34 (ubiquitin specific peptidase 34)
- Usp35 (ubiquitin specific peptidase 35)
- Usp36 (ubiquitin specific peptidase 36)
- Usp37 (ubiquitin specific peptidase 37)
- Usp38 (ubiquitin specific peptidase 38)
- Usp39 (ubiquitin specific peptidase 39)
- Usp4 (ubiquitin specific peptidase 4)
- Usp40 (ubiquitin specific peptidase 40)
- Usp42 (ubiquitin specific peptidase 42)
- Usp43 (ubiquitin specific peptidase 43)
- Usp45 (ubiquitin specific petidase 45)
- Usp49 (ubiquitin specific peptidase 49)
- Usp50 (ubiquitin specific peptidase 50)
- Usp51 (ubiquitin specific protease 51)
- Usp53 (ubiquitin specific peptidase 53)
- Usp54 (ubiquitin specific peptidase 54)
- Usp8 (ubiquitin specific peptidase 8)
- Usp9y (ubiquitin specific peptidase 9, Y chromosome)
- Vcpip1 (valosin containing protein (p97)/p47 complex interacting protein 1)
- Yod1
- Zc3h12a (zinc finger CCCH type containing 12A)
- Zup1 (zinc finger containing ubiquitin peptidase 1)

GO term: deubiquitinase activity
An isopeptidase activity that cleaves ubiquitin from a target protein to which it is conjugated.
Identifier: GO:0101005
Synonyms: ubiquitinyl hydrolase activity
Parent terms: is a ubiquitin-like protein peptidase activity
Child terms with annotated genes: cysteine-type deubiquitinase activity (92); K63-linked deubiquitinase activity (17); metal-dependent deubiquitinase activity (10); histone deubiquitinase activity (9); K11-linked deubiquitinase activity (1); K48-linked deubiquitinase activity (20)
